Organism: Schizosaccharomyces pombe
Source: Gene Ontology annotations
Aspect: biological process
Evidence codes: EXP inferred from experiment; IBA biological aspect of ancestor; IC inferred by curator; IEA electronic annotation; IMP mutant phenotype; ISO sequence orthology; ISS sequence or structural similarity

Genes annotated directly (21):
- arp2 (ARP2/3 actin-organizing complex actin-related protein subunit Arp2): involved in, EXP PMID:41850284
- arp3 (ARP2/3 actin-organizing complex actin-related protein subunit Arp3): involved in, EXP PMID:41850284
- atg6 (beclin family protein): involved in, IBA
- did2 (ESCRT III complex subunit Did2): involved in, IBA
- did4 (ESCRT-III subunit protein DID4): involved in, IMP PMID:17660439; IBA
- dot2 (ESCRT-II subunit protein Dot2): involved in, IMP PMID:17660439
- hse1 (ESCRT-0 subunit protein HSE1): involved in, IMP PMID:17660439
- sst2 (AMSH-like ubiquitin-specific protease): involved in, IMP PMID:17660439
- sst4 (ESCRT 0 complex subunit sst4): involved in, IMP PMID:17660439
- sst6 (ESCRT I complex subunit Vps23): involved in, IMP PMID:17660439
- vps10 (vacuolar protein sorting receptor vps10): involved in, IMP PMID:22484924
- vps15 (serine/threonine protein kinase Vps15): involved in, IEA; IBA
- vps16 (HOPS complex subunit Vps16): involved in, ISS
- vps20 (ESCRT-III subunit protein VPS20): involved in, IMP PMID:17660439
- vps24 (ESCRT-III subunit protein VPS24): involved in, IMP PMID:17660439; IBA
- vps25 (ESCRT-II subunit protein VPS25): involved in, IMP PMID:17660439
- vps28 (ESCRT-I subunit protein VPS28): involved in, IMP PMID:17660439
- vps32 (ESCRT-III subunit protein Vps32): involved in, IMP PMID:17660439
- vps36 (ESCRT-II subunit protein VPS36): involved in, IMP PMID:17660439
- vps4 (AAA family ATPase Vps4): involved in, IMP PMID:17660439; IEA
- vps41 (HOPS complex subunit Vps41): involved in, ISS

Genes annotated directly: involved in, ISO (9):
vps8, vps1302, SPOM_SPAC16A10.03C, vps38, SPOM_SPBC32H8.01C, pep3, mrl1, vti1, vps11

Genes annotated directly: involved in, IC (5):
vps3 vps33 SPOM_SPAC1805.10 vam6 aut12

Further genes annotated to more specific terms (7):
bro1, ear1, vps60, vta1, ist1, tre1, vps55

GO term: late endosome to vacuole transport
The directed movement of substances from late endosomes to the vacuole. In yeast, after transport to the prevacuolar compartment, endocytic content is delivered to the late endosome and on to the vacuole. This pathway is analogous to endosome to lysosome transport.
Identifier: GO:0045324
Parent terms: is a vacuolar transport; is a vesicle-mediated transport
Child terms with annotated genes: late endosome to vacuole transport via multivesicular body sorting pathway (21)
